# metaphyseal anadysplasia

Organism: Homo sapiens
Source: GenCC gene-disease validity submissions

Genes (2):
- MMP13 (matrix metallopeptidase 13): supportive (autosomal dominant, Orphanet) PMID:19615667 PMID:24781753
- MMP9 (matrix metallopeptidase 9): supportive (autosomal dominant, Orphanet) PMID:19615667

Identifier: MONDO:0015177
